HP_CEREBELLAR_CALCIFICATIONS
Homo sapiens, MSigDB 2026.2.Hs, Human Phenotype Ontology

Cerebellar calcifications

Exact source: HP:0007352

Members (14):
- CMPK2 (cytidine/uridine monophosphate kinase 2)
- ERCC6 (ERCC excision repair 6, chromatin remodeling factor)
- ERCC8 (ERCC excision repair 8, CSA ubiquitin ligase complex subunit)
- JAM2 (junctional adhesion molecule 2)
- MYORG (myogenesis regulating glycosidase)
- NAA60 (N-alpha-acetyltransferase 60, NatF catalytic subunit)
- PDGFB (platelet derived growth factor subunit B)
- PDGFRB (platelet derived growth factor receptor beta)
- RBBP8 (RB binding protein 8, endonuclease)
- RRP12 (ribosomal RNA processing 12 homolog)
- SLC20A2 (solute carrier family 20 member 2)
- SNORD118 (small nucleolar RNA, C/D box 118)
- TREX1 (three prime repair exonuclease 1)
- XPR1 (xenotropic and polytropic retrovirus receptor 1)
